HDX human tf ARCHS4 coexpression
Homo sapiens, Enrichr library ARCHS4 TFs Coexp

Set type: genes whose expression correlates most with the named gene across public RNA-seq samples
Resource: http://amp.pharm.mssm.edu/archs4

Genes (299):
FAM171B, IFT88, TRIM13, NYAP2, HBP1, SLC25A12, UFSP2, RP3-399J4.4, APC, IGDCC4, RRP15, NAA15, INSL6, NBEAP1, CERT1, MAP1B, DELEC1, IQCF3, PDHX, ATG12, ZBED11, PGAP1, NEUROD1, IFT74, PCDHA10,
AC008746.5, RFX3, RB1CC1, KCNQ3, ZNF737, NDST4, PPP1CB, ZC4H2, ASB3, ZNF284, LDHAL6CP, ACTG1P9, ATP5MGL, PIGFP2, ZNF443, COX15, PTPRG, RP1-144F13.4, GLCCI1, HNRNPH1, C3orf49, MAP2, DCC, ZNF708, PPIEL,
PIP4P2, EIF4A2P2, LL0XNC01-240C2.1, CSNK1A1, CDKAL1, GABARAPL2, ZNF292, CALM2, TCF4, RP11-822E23.6, RAPGEF2, RARS2, GTF2IP7, RGS17, RIF1, CCSER1, AKAP6, LLNLF-187D8.1, ZFP3, UBE2V2, KARS1P1, RPL17P40, ASB4, NBEA, RP11-111F5.2,
IP6K2, CACUL1, ATP6V1D, TAS2R43, TSPYL1, RIOK2, ZNF143, TEX35, RP11-187C18.3, TPTE2P2, NSUN6, HEPN1, UBE2W, ARRDC3, CCNC, H2BW2, SRGAP2C, CXADR, FASTKD2, CEP15, RO60, ITGB8, ETFRF1, RXFP4, UBE2Q2P2,
RP4-635E18.9, PDS5B, CHD7, RIMKLB, GPR63, OR7A19P, C6orf62, DPYSL2, UBE2B, JAKMIP2, ARB2A, BICD1, CYP4F24P, CAMK2D, ZNF599, ABC7-42404400C24.1, ING4, EPHA7, RP11-646I6.3, AC243945.1, SPAG16, SOX11, NDUFAF7, RP11-203I2.2, NXNL1,
WTAP, TM2D3, ASXL3, PTP4A1, ZNF626, ACTG1P22, CSNK2A1, MORF4L1, PRORY, SORBS2, BNIP3P25, LCLAT1, LYG2, IRGM, ARFIP1, TMEM128, LRRC49, SYN3, ZNF699, VTA1, FOXG1, CTD-2266L18.1, DCHS2, RASGEF1B, PAPLN,
HDAC2, RP11-673D15.8, GYG2P1, IFT43, RP11-5A11.2, ANKRD36, MGARP, ZNF573, CSMD3, BP-21201H5.1, PRELID1P3, PABPC1P11, ZNF91, BTF3L4, CTTNBP2NL, RP11-1070B7.3, TMEM33, TMEM270, AC003002.6, MIER1, SHISA6, ELOVL6, PPP1R9A, MTMR2, RP11-1109M24.14,
APEX1, HIGD1A, NFIB, SYT16, TMEM98, HTRA4, SRP9, NIFKP3, IAH1, CCDC32, ESCO1, ZBTB41, UBE2E3, AMD1P3, TMX3, AC007559.1, MKLN1, DAAM1, NLRP3P1, SKA2, STRN3, MRPL42, SMAD5, RP11-995C19.2, ST18,
GTF2F2, HCN1, RPGRIP1L, NECAP1, BAZ2B, SRI, CMC1, CRB1, SKIL, WNK3, AC006011.4, SNRPGP10, ZNF254, TOMM20L, RP11-529H22.1, LARP4B, LRRC40, C1orf141, CCNH, ZDHHC15, ZMYM4, GSTA4, ANKRD26, CCDC90B, SLC39A10,
B3GALT2, SSTR2, SLC22A25, RP11-798G7.4, SRSF3, OR11A1, PTPN20, HOXA1, PSMA2P1, NDUFA5P11, ZNF649, ETNK1, FSD1L, RBPJ, NREP, PCDHB2, NR2E3, YPEL5P2, ZNF569, ZFP69B, SRFBP1, EIF4E, RP11-457M11.6, KANSL1, FAM163A,
MMADHC, DNAJA1P2, NFIA, TMEM68, NFYB, MARCKS, TVP23BP1, METTL6, ATP5F1AP10, KHDRBS2, ZNF286A, H4C10P, SGCB, DYNAP, ZNF486, MMP16, TBL1XR1, RPL5P4, FASTKD1, RP11-460G11.2, SKP1, ATRX, NUP43, HYCC1, KANSL1L,
STMN1, MRPS35, SPINK13, YWHAZ, BCL11A, DCLRE1C, RP11-417L14.1, SLC45A1, ZNF826P, PTEN, STAG3L4, KIAA1586, SOX4, C4orf17, SLC7A13, RP11-849F2.7, STAM, AEBP2, ZNF738, KIF21A, ENAH, C1GALT1P1, CTD-3105H18.16, PTBP2
